# hesperetin

Organism: Homo sapiens
Source: DSigDB
Evidence: text mining of abstracts

Genes named with it (8):
- ABCA1 (ATP binding cassette subfamily A member 1): PMID 20538267, 22429094, 23719775, 21741436, 24604207
- BCL2 (BCL2 apoptosis regulator): PMID 21165578, 20564462, 23992001, 22980779, 22978269, 22142698
- CASP3 (caspase 3): PMID 21553131, 20564462, 21168534, 22980779, 22142698, 22438130
- GYPE (glycophorin E (MNS blood group)): PMID 20056724, 20056724, 20056724, 20056724, 20056724
- SLC7A1 (solute carrier family 7 member 1): PMID 24014918, 22142698, 23376836, 23376836, 21134734
- STAT3 (signal transducer and activator of transcription 3): PMID 22800927, 23711144, 23711144, 22438130, 22438130
- TYR (tyrosinase): PMID 22093614, 22266363, 23956669, 23961169, 22783067
- TYRP1 (tyrosinase related protein 1): PMID 24009869, 22899565, 22409373, 23190005, 24006495
